TERF1 (telomeric repeat binding factor 1)
Homo sapiens, ChIP-Atlas target genes

Method: ChIP-seq peaks within 1 kb of the transcription start site, averaged over public experiments; at most 1,000 genes are listed

Genes ranked by mean peak score (1000):
MTRNR2L8 RAD51AP2 MTRNR2L2 RGPD2 RGPD1 PCGF3 CALCOCO1 SCGB1C2 ZNF784 RAB5B FUS CYCS PDXDC1 PLXNB2 LARS1 BZW2 ANKMY2 SP1 EVI5L RPS26 LRP6 TSNAXIP1 RANBP10 GOLGA5 ADI1
NDUFS7 MRPS16 TMBIM4 POLG ZNF444 NUP107 SYPL1 MTRNR2L10 DIABLO ZFYVE1 FEM1A TCF3 UBE2B MED11 CDKL3 PAFAH2 GATAD2A MTRNR2L9 MTRNR2L1 THOC3 CCDC59 MRPL24 NBPF1 METTL1 EEF1AKMT3
POLR2J3 AP2B1 DOHH MAN1B1 TMTC3 TMEM259 TBCK CEP290 AIMP1 SSBP1 SLC4A2 PDAP1 CDK5 BUD31 CNPY2 MAGOHB IFRD2 MYL12A SLC3A2 DNM2 ATP5MC2 ATG101 PPWD1 NPRL2 CYB561D2
CENPK AAAS HAUS5 LRCH4 GOLGA3 FBXO24 PRCC KRR1 CFAP20 PIK3R3 MFAP1 PWWP2A ZNF546 VCPIP1 TARBP2 C8orf44-SGK3 ITFG2 BPGM NUP42 ADPGK STK17A AFG2B GATM CDK4 PRKCI
MRPL55 MCRS1 TRIP4 ATP5F1B HMGCR GUK1 ZNF785 LEO1 MVK SF3B5 ZSCAN32 ZNF174 CCNT1 SLC25A25 NAIF1 ATG5 MMACHC CCDC163 UBR4 TRIAP1 PPP1R12B POMZP3 KPTN CCNI RIOK1
RFC4 POLR3B CAGE1 ATXN7L3B TPCN1 THAP10 MOK LRRC49 DRC10 ASNS UNK MALSU1 TRIM4 GTF2H3 EIF2B1 CDIPT OGA KAT5 AHCYL2 ZFYVE19 TNFSF10 TMEM248 SNTB2 SEPTIN7 MAP2K1
DNAJC17 DNAJC14 GFM1 RBM48 PEX1 CSRNP2 SKIC8 TBL3 PSMD3 WDR74 WBP11 C12orf60 SCAF11 FOS CDK7 RBM45 SIRT6 LANCL2 FBXW11 ARF4 ANKRD24 PPME1 HSD17B4 HSD17B11 C2CD3
ADPRHL1 LMTK2 ERN1 UROS C1orf74 BORCS7 BCCIP HEXIM2 ZFPL1 MYPOP GNB2 CDCA5 CCDC90B TUBD1 RPS6KB1 MRPL17 ICE2 ANKRD13A EIF3C CIC CCDC124 CANX UCKL1 HAX1 DDX18
NRDC SSBP2 PCCB DYNLL1 CDK19 UQCC4 AMD1 SFPQ TMEM59 RAB18 FAM220A CYTH2 TTBK2 SKAP2 MYH9 CDON TTC13 TSFM SUPV3L1 PARPBP NUP37 JUP FBXL18 BTRC ZNRD2
UQCRQ GDF9 ANKRD26 RPS6KA5 KIFC1 DHDDS DGLUCY PEF1 NIPA2 MRPL45 INTS9 HMBOX1 TCTN3 STAT3 PTDSS1 NARS1 MTERF3 TSN TAF13 RAD50 PIGBOS1 PIGB FRAT2 FNIP1 ERLIN2
ATR ZNF56P PA2G4 AFF1 ZNF774 UTP6 TXNL4A TOM1L2 RBFA MMADHC HPS5 GTF2H1 EFTUD2 DRC3 CSNK1A1 DNAAF19 AASDH FBXL19 EIF5 PMF1-BGLAP PMF1 HYCC1 ASH1L ABCF2 YY1AP1
SPRTN SP2 EXOC8 DAP3 ATF7-NPFF ATF7 ZNF277 OSCAR NDUFB1 NDUFA3 HNRNPL DOCK4 DHX8 CPSF2 XRCC5 THAP5 SYMPK RPL5 NFATC2IP IQUB FOXA3 DNAJB9 ANKHD1-EIF4EBP3 ANKHD1 LOC102724594
U2AF1 FAF1 UTP20 TRMT61B MTRNR2L6 HUS1 BCL6 KMT5C COPS4 TMEM258 PHB2 NUP205 MIA3 HEXIM1 FRYL FEN1 EIF4G2 CTR9 RBM42 PRPF6 NDUFS3 MRPS33 KBTBD4 IPO13 SLC35A5
RBX1 MRPL27 GGCX EME1 ATG3 TESK2 SCNM1 MYLIP LYSMD1 EPRS1 CALR3 C19orf44 ZC3H3 MTG1 ZNG1B BSDC1 AP2A1 ZSCAN22 XRCC2 TICRR THAP7 PPRC1 PIH1D2 NKAPD1 HERPUD2
HERC2 CCDC77 ARL6IP1 SKIC2 RAMAC NELFE NCDN KIAA0319L ETFDH C4orf46 TMEM183A TCF12 SZRD1 NUBP1 EHBP1 DCTN1 CTDP1 TMEM52 TMEM242 SERF2 IPO11 FAAP24 CEP89 BORCS5 USP8
NFYC FLAD1 DDX49 COPE CCDC146 ATOX1 VPS33A NACA MDN1 ITGB3BP FAM53C ETFBKMT EFCAB7 CDC25C AURKAIP1 TANK RLF PPIL2 PARP2 MTERF1 ASMTL TMEM186 SMDT1 PMM2 KDM5A
ABCB8 VPS50 TMEM127 TMEM101 SS18 RPS13 PSMA3 PKN2 MARCHF6 ING4 HEPACAM2 CIAO1 SLC35B4 RBM7 RB1 PRR19 PAFAH1B3 NME1-NME2 NME1 HDAC4 HACD2 C11orf71 TUBB4B TSNAX SLC25A42
RFX1 RBM6 PODNL1 NUP54 MTIF2 MBD1 ELP6 DCAF15 CCDC107 RGPD8 RGPD6 RGPD5 ZNG1F ZNG1E ZNG1C CACTIN BZW1 VMP1 PTRH2 PRC1 PNPLA8 PMS2 DNAJC19 AIMP2 WDR5B
WASHC4 TTC4 SLX1B SLX1A PCBP2 KNL1 KHDRBS1 FDXACB1 COMMD1 CFAP68 BUB1B BOLA2B BOLA2-SMG1P6 BOLA2 THRAP3 TFPT RWDD1 RAB22A PRPF31 PPP6R3 PIGF NUP153 CRIPT CNOT4 C12orf43
RBM8A PSTK LUC7L2 FMC1-LUC7L2 FMC1 EIF3B ABHD2 TOMM40 TMBIM6 NMNAT1 NCKAP1L MTBP MRPL13 LZIC INPP5K ATAD2 TSC1 STARD3NL RHBDD3 NUDCD1 MRTFA LARP4 H2AZ2 GFI1B GET4
EWSR1 ATP5MF-PTCD1 ATP5MF ZMAT5 UQCR10 SKIC3 TIMM22 TCAIM TBC1D17 STAT2 ST3GAL2 RPS19 RPL27 NOL11 MCCC1 FBXO22 ETV5 CWC25 AIRIM ARSK AKT1S1 VTA1 THAP6 SHBG SETDB2
SCAND1 NUFIP2 NMBR MYO9B MLEC HAUS8 GTPBP10 FXR2 CAB39L ZSCAN25 XPC VCPKMT UTP3 TARDBP RPL15 RAB30 POLR2E PMVK OS9 NKIRAS1 LSM3 GRSF1 ALDH4A1 ZMYM6 ZC3H10
XRCC6 VIPAS39 UBE2T LCMT2 GSK3A DESI1 CACUL1 C2orf42 AHSA1 AGFG2 MAPDA ZNF212 WDR54 SRRT RPP40 RPL8 PRKCSH POLR2J2 PIP4P1 HSPA5 HSD17B12 FIS1 COMMD9 ODAD3 C2orf81
PHAF1 ZNF3 TMEM120A TMEM115 THAP12 RPS3 LSM1 GVQW3 FIBP BAG4 YWHAG SNX15 RRN3 PDCD11 KIF2C GTPBP1 GTF2H4 GHITM FSIP1 ATP5MK ZFAND2A TNKS TDG SEPTIN2 LAMTOR4
HIKESHI HDLBP ENSA CCDC174 BOD1 TMEM160 POT1 CHLSN AKTIP ACYP2 ZNF563 ZNF133 SF1 PTPN4 PGBD4 MITD1 MCM5 KHSRP FBXL13 EMC7 EDEM2 DDX41 COPZ1 ARMC10 AK2
TBC1D10B SNRNP35 RNF34 P4HB MYL11 IST1 DDX46 CACYBP BMF AQR WDR25 WARS1 VCP UBLCP1 TNFAIP1 THADA RAB5IF OCEL1 LOC101927572 ILF2 IFT20 GPAM FBXW2 ALKBH6 TNPO3
SACM1L RPS11 RABGEF1 PPP4R3A PLRG1 PHLPP1 NOP58 NEURL2 NDUFS2 LYPLAL1 KBTBD7 ISOC2 INTS4 CTSA AKAP9 USPL1 TOGARAM1 TMEM33 CDC50A SLC33A1 RSPH3 RNF139 RAB3A PSPH POR
OGDH MRPS35 KLHL28 HMGB1 GRB2 FAM185A CDK5RAP3 CCT6A BLM ZBTB45 UBR1 TRAFD1 TP53BP1 FASTKD4 SRPRA RPS6 RANBP3 PSMF1 INTS12 GSTCD EIF3D CHCHD6 BUB3 AP1G1 SLC35E2A
MRPL48 LRPPRC LINS1 DNMT1 DNAJC28 COQ7 COMMD2 CCT2 ASB7 ARIH1 VPS29 TSSC4 TMEM60 TIMM17A SMU1 SDHD SART1 RAD9B RAB1A PHTF2 OXSR1 OSBP MFN1 HNRNPAB CLPB
CDV3 CDKN2B ADAP1 UBL7 SUMF1 SRFBP1 RBM14-RBM4 RBM14 MRPL44 MED16 LAMTOR5 HARS2 HARS1 DNAJB12 CEP350 C1orf174 ZSWIM1 ZBTB9 UFSP2 TCP1 SF3B6 MRPL18 FAN1 FAM228B CSTF2T
CSNK1G1 CHEK1 ATXN7L1 VPS26C TPM3 TMEM106B SYS1 STX12 SLC39A10 SLC35E2B SCAI RPLP0 POLR1F NXF1 NUDCD3 MCOLN1 HSPA13 FOXN2 PABIR1 ERCC1 DYNC2I1 DDX23 DAZAP2 CENPA CALM2
UQCC5 PKP4 L3MBTL2 KRI1 GRWD1 DYRK4 COX18 ALKBH7 ZGRF1 WNK1 WDPCP THG1L RPS15 RPL29 PPM1H NDUFB5 MRPL47 MFN2 MDH1 LOC101928764 LARP7 KANSL2 INO80 EXPH5 ACTR3
USP36 SUMF2 SPAST RASA1 PIGU PDE4A MSTO1 KDM4B JOSD2 EHD4 ASCC1 ANAPC16 ZSWIM9 USO1 SLC52A3 SAR1B RPL13A POLDIP3 PDSS2 COXFA4 LIG1 ISY1-RAB43 ISY1 GCNT2 FDXR
BANP USP15 TRUB1 SARS2 SARNP RPS16 RPLP2 PDIA4 ORMDL2 ODF2 MRPS12 MEX3C MBLAC1 GSTK1 COPB2 CNEP1R1 CCAR2 ZNF77 ZNF688 ZNF484 TMEM222 WHR1 STIP1 SNRPB RRP9
RPUSD4 RPS27 RIC8A QTRT1 PARP3 MRPS7 LTN1 HIBCH GGA3 SIRAL1 DXO BET1L AURKB ATP8A1 ASPH YTHDC1 VPS4B TMEM260 RPL22 POP5 PANK3 NUP85 NOCT NIP7 KAT6B
HSPA2 FAM222A DNAJC30 COG8 CNOT1 BUD23 BRAP BCAS2 ACAD10 ZNF687 ZNF680 USP32 UQCRC2 UBA52 TDRKH SLC25A17 RRP15 RALBP1 RAB7A PPAN-P2RY11 PPAN PCNA MOCS3 HSPE1-MOB4 HSPE1
HSPD1 DPM1 DMXL1 CDS2 ANKRD40CL ABCF1 ZNF564 ZCCHC8 YIF1A TMEM179B TIPARP SPRYD4 SELENOH PPP4R3B PPP1R15B POLR2J PHF14 NCBP2AS2 NCBP2 MICU2 KHDC4 H2BC26 H2AC25 MTRFR BBS9
ATP6V0A2 ZNF219 ZCWPW1 TOP2A TMF1 SMG5 RPL9 RBL1 RANBP2 PRR13 PPA1 POP7 MEPCE LMAN2 LIN54 LIAS GOLGB1 EXD1 DNAJC16 CHP1 ZSWIM7 UBQLN1 TTC19 TAF15 SPAG7
SCAF1 RTF2 RPA2 RITA1 PTGES3 PTCD2 MRPS27 MBD4 KAT7 IFT122 GTF2IRD2 DDX54 CREBL2 CLK1 C9orf72 C19orf48P AKIRIN2 ZNF830 ZNF408 UBR2 TSPAN13 TMEM161A SP4 SCAMP2 RHPN1
REXO2 REEP6 PTPN1 POLR3G PCSK4 NRL NR2C1 MBLAC2 GPATCH3 DUS3L DCAF11 COMMD4 CDC6 CCT6B ARHGAP1 AKR1A1 ZNF335 TPD52L2 STYK1 SLC25A3 SLC24A1 PHF23 MYG1 MLF2 LMBR1L
